GO term: GABA-ergic synapse
Species: Canis lupus familiaris
Database: Gene Ontology annotations
Description: A synapse that uses GABA as a neurotransmitter. These synapses are typically inhibitory.
Identifier: GO:0098982
Parent terms: is a synapse
Aspect: cellular component
Evidence codes: IBA biological aspect of ancestor; IEA electronic annotation

Genes annotated directly (2):
- BSN (bassoon presynaptic cytomatrix protein): is active in, IBA; IEA | located in, IEA
- PTPRO (protein tyrosine phosphatase receptor type O): is active in, IBA; IEA | located in, IEA

Genes annotated directly: is active in, IEA (39):
- FGF22 (fibroblast growth factor 22)
- TRPV1 (transient receptor potential cation channel subfamily V member 1)
- LRRTM2 (leucine rich repeat transmembrane neuronal 2)
- GABRA3 (gamma-aminobutyric acid type A receptor subunit alpha3)
- OPRM1 (opioid receptor mu 1)
- INSYN1 (inhibitory synaptic factor 1)
- SST (somatostatin)
- PIK3C3 (phosphatidylinositol 3-kinase catalytic subunit type 3)
- SLC6A1 (solute carrier family 6 member 1)
- DISC1 (DISC1 scaffold protein)
- SV2A (synaptic vesicle glycoprotein 2A)
- CNTNAP4 (contactin associated protein family member 4)
- GABARAP (GABA type A receptor-associated protein)
- ERBB4 (erb-b2 receptor tyrosine kinase 4)
- SLC6A6 (solute carrier family 6 member 6)
- PRAF2 (PRA1 domain family member 2)
- GLRA2 (glycine receptor alpha 2)
- MDGA1 (MAM domain containing glycosylphosphatidylinositol anchor 1)
- AP3M2 (adaptor related protein complex 3 subunit mu 2)
- GABRA2 (gamma-aminobutyric acid type A receptor subunit alpha2)
- GABRG3 (gamma-aminobutyric acid type A receptor subunit gamma3)
- NPY5R (neuropeptide Y receptor Y5)
- DRD2 (dopamine receptor D2)
- DAG1 (dystroglycan 1)
- LRFN4 (leucine rich repeat and fibronectin type III domain containing 4)
- CALB1 (calbindin 1)
- SEMA7A (semaphorin 7A)
- CSPG5 (chondroitin sulfate proteoglycan 5)
- ATP2B2 (ATPase plasma membrane Ca2+ transporting 2)
- CACNA2D3 (calcium voltage-gated channel auxiliary subunit alpha2delta 3)
- ABHD6 (abhydrolase domain containing 6, acylglycerol lipase)
- GRID1 (glutamate ionotropic receptor delta type subunit 1)
- GAD1 (glutamate decarboxylase 1)
- ATP2B3 (ATPase plasma membrane Ca2+ transporting 3)
- ACAN (aggrecan)
- GUCY1A1 (guanylate cyclase 1 soluble subunit alpha 1)
- LHFPL4 (LHFPL tetraspan subfamily member 4)
- LAMP5 (lysosomal associated membrane protein family member 5)
- CNRIP1 (cannabinoid receptor interacting protein 1)

Genes annotated directly: is active in, IBA | located in, IEA (4):
LRFN5, PCLO, SLITRK1, SLITRK3

Genes annotated directly: located in, IEA (4):
GLRB, A0A8I3PXP0, NLGN2, IGSF9B

Genes annotated directly: is active in, IBA (5):
GABRQ, NXPH3, NXPH2, GABRP, GABRB1

Genes annotated directly: is active in, IBA; IEA (4):
- GABRB3 (gamma-aminobutyric acid type A receptor subunit beta3)
- NXPH4 (neurexophilin 4)
- GABRB2 (gamma-aminobutyric acid type A receptor subunit beta2)
- GABRD (gamma-aminobutyric acid type A receptor subunit delta)
